Compounds and their targets, Probes & Drugs
Organism: Homo sapiens

PD243130: ACHE (biochemical pActivity 4.85)
PD180258: ACHE (biochemical pActivity 4.88); BCHE (biochemical pActivity 5.65)
N-BENZYLANILINE: ACHE (biochemical pActivity 4.89)
PD180474: ACHE (biochemical pActivity 4.89)
PD183432: ACHE (biochemical pActivity 4.89)
PD239689: ACHE (biochemical pActivity 4.9)
PD181415: ACHE (biochemical pActivity 4.92)
PD182958: ACHE (biochemical pActivity 4.93); BCHE (biochemical pActivity 4.76)
TeGG: ACHE (biochemical pActivity 4.93); CTSC (biochemical pActivity 7.34); BCHE (biochemical pActivity 4.74)
PD005493: ACHE (biochemical pActivity 4.96)
WAY-381505: ACHE (biochemical pActivity 4.96)
Lanuginosine: ACHE (biochemical pActivity 4.96); APP (biochemical pActivity 4.5)
PD183403: ACHE (biochemical pActivity 4.97)
N-benzylnorlitebamine: ACHE (biochemical pActivity 4.97)
PD181217: ACHE (biochemical pActivity 4.99); BCHE (biochemical pActivity 7.1)
PD242817: ACHE (biochemical pActivity 5.0)
TA-03: ACHE (biochemical pActivity 5.0); BCHE (biochemical pActivity 4.72); CHRM1 (cellular pActivity 5.43)
PD187558: ACHE (biochemical pActivity 5.01); BCHE (biochemical pActivity 4.86)
INFRACTOPICRIN: ACHE (biochemical pActivity 5.01); TAS2R14 (agonist)
PD180946: ACHE (biochemical pActivity 5.03)
PD217422: ACHE (biochemical pActivity 5.04); AMPC (biochemical pActivity 6.25)
XANTHINE: ACHE (biochemical pActivity 5.05); GDA (biochemical pActivity 5.71); ADORA2B (antagonist)
trans-3,5-Dimethoxystilbene: ACHE (biochemical pActivity 5.05); TRPA1 (cellular pActivity 5.62)
MESUAGENIN D: ACHE (biochemical pActivity 5.06)
PD187310: ACHE (biochemical pActivity 5.06); BCHE (biochemical pActivity 4.58)
Coronaridine: ACHE (biochemical pActivity 5.07); TRPM8 (cellular pActivity 5.16); TRPA1 (cellular pActivity 4.8)
?2-trans-Hexadecenoic Acid: ACHE (biochemical pActivity 5.1)
PD182977: ACHE (biochemical pActivity 5.1)
HALOXYSTEROL A: ACHE (biochemical pActivity 5.1); BCHE (biochemical pActivity 5.34)
N-butylnorlitebamine: ACHE (biochemical pActivity 5.11)
WAY-349714: ACHE (biochemical pActivity 5.12)
PD182976: ACHE (biochemical pActivity 5.13)
D724-1018: ACHE (biochemical pActivity 5.13); BCHE (biochemical pActivity 4.21)
N-propylnorlitebamine: ACHE (biochemical pActivity 5.14)
PD178775: ACHE (biochemical pActivity 5.15); BCHE (biochemical pActivity 4.75)
PD006714: ACHE (biochemical pActivity 5.15); BCHE (inhibitor; biochemical pActivity 6.4)
CARINATUMINS B (2): ACHE (biochemical pActivity 5.16)
PD181198: ACHE (biochemical pActivity 5.16); BCHE (biochemical pActivity 5.6)
PD180938: ACHE (biochemical pActivity 5.17)
N-isopropylnorlitebamine: ACHE (biochemical pActivity 5.17)
